Organism: Homo sapiens
Source: Harmonizome dataset GeneRIF Biological Term Annotations
Set type: biological term
Association: gene-biological term associations from literature-supported statements describing functions of genes
Measurement: association by literature curation

Genes (389):
ATXN1, PIK3CA, JAK2, CLCN1, IL1B, F9, LEMD3, TIMP2, HLA-DRB1, ERCC6, MGMT, SPRR3, ADAMTSL2, CYBA, PTPN22, DRD4, HLA-DMA, ROBO2, PEX10, WDR36, VCP, SCNN1B, MECP2, GATA6, APOE,
HAMP, APOB, IL2RA, ABCG2, IKBKB, ALOX12B, MUCL1, ADPGK, SLC11A1, RYR3, ITGAV, TOR1A, MMP9, ATM, SCN4A, HFE, SERPING1, HMBS, TLR4, UGT1A1, HOGA1, DNM1, CASR, TPO, CRYGC,
FLNA, ALMS1, ETV1, PYGM, RPS6KA3, RAB27A, MYH7, FOXP3, SPRR2F, PSEN2, SLIT2, HBA1, SOX10, SERPINA1, GSTM1, KCNH2, INSR, NCOA2, NSD1, HRAS, SLCO1B1, CXCR4, CPT2, SLC22A1, AVPR1A,
ESR1, AS3MT, TP53, SLC6A3, RNASE1, BCL2L11, ARSB, DPP4, SPRR2E, NCOA3, SPRR4, HLA-DMB, IRAK1, TST, ROGDI, BMPR2, MEFV, LDLR, FOXC2, GSTT1, CD36, MAF, MYC, CD247, EGFR,
GNAS, FLI1, HBB, MUC5AC, IL15, CACNA1G, ILDR1, VIM, CLCN2, RPGR, ACACA, IKBKG, CLCNKB, LPA, INPPL1, CLCN7, SCN5A, SORL1, GLCE, TGFB1, BRAF, EOGT, STH, ABHD5, ITGB5,
PRRT2, CEBPA, CHI3L1, RHO, MECOM, COL18A1, PDGFD, NANOG, HNF4A, CBL, SCNN1D, CYP2D6, UCP2, SFN, PTGS2, SEPTIN9, MYBPC3, MTDH, SPRY2, ERBB2, SBDS, APP, FOXC1, USF1, FGFR3,
RNU2-1, ADCYAP1R1, SLURP1, AGT, SCNN1G, CCL2, ADGRV1, SOD1, XBP1, PKD1, GJA4, DRD2, LRIG1, FKTN, ANG, KCNJ5, SEPTIN8, MBL2, MKI67, MTRR, F7, FOXP1, CUL7, CHEK2, SNCA,
CFH, IGAN1, CHST6, CRYAB, SLC6A4, ANK3, SCNN1A, NPM1, COL4A5, FTL, ATP2C1, VEGFA, HLA-C, BFSP2, CUX1, L2HGDH, MICB, PDYN, SPRR2G, PGLYRP1, SPG11, DISC1, TG, GJB2, PADI4,
SLC40A1, RNASE3, APOA2, ITGB8, COL4A1, KLF2, BCL2, ITGB2, ADAM17, VHL, IGHE, HSF4, TCF7L2, NOTCH3, MLH1, MTHFR, TGFBR1, DYSF, ALDH1A3, ACE, CETP, HJV, GBA1, ELN, SPRR1B,
CTRC, APOA1, TTN, TACSTD2, PTPN11, ASCL1, HLA-DQB1, VAMP8, AUH, ABCA2, SPRR2D, FABP7, UROD, NOTCH4, SPR, AR, SPRR1A, BBOX1, ODC1, PTPRC, GLA, IL6, SMPX, TOMM40, CDH1,
MARVELD2, SOX2, PDE6B, RPS19, IL10, TGFBR2, KRT7, CRX, KRAS, CTCF, MLH3, ARSL, ALOXE3, PTEN, GJB6, RFC1, CA9, BRCA2, CRYBB2, ITGB6, ADD2, ERBB3, SERPINA9, UBIAD1, CCR5,
ITGB3, ZFYVE26, GRN, NHLRC1, AAAS, SLC25A20, STUB1, GHR, GAA, KMT2A, SLITRK1, MAPT, CACNA1C, SRCAP, TALDO1, AICDA, TGFBI, PAX3, TCN2, NIPBL, DEPP1, G6PD, VUR, LPO, CXCL12,
APOBEC3B, HNF1B, IGHA1, FGD4, NOD2, TTR, CCND1, PDGFRB, POMC, ABCB1, NCF2, COL9A1, TGM1, BCL6, DRD3, ALOX5AP, TREML1, CIITA, GSTP1, KISS1, IHH, BRCA1, TMPRSS2, XPC, OPTN,
CRYGD, SCARB2, GALT, NOTCH1, SPRR2B, EIF2AK3, ADAM10, SLC4A11, FBLN5, STAT4, VPS13B, TFR2, MMP3, CASP8, RELN, RNU6-1, NDP, RHOH, TP63, LORICRIN, TH, SMARCB1, ITPR1, LCA5, MYO7A,
SERPINE1, CFTR, C9orf72, SPRR2A, FLT1, KLF4, HPGD, HLA-DQA1, PSORS4, MMP2, CALHM1, NF1, ATP7B, ADAMTS13, RNASE2, FUS, KCNH1, ICAM1, MIR125A, LRRK2, PAX6, CLCN5, H2AX, ESRRA, COMT,
NEWENTRY, CRP, MICA, DMBT1, MIR96, PRPH2, RYR1, PSEN1, CARD14, USH2A, MKS1, SIL1, THAP1, F8

Set: heterogeneity
